Organism: Caenorhabditis elegans
Source: TargetScan Worm 6.2
Method: predicted from conserved seed matches in 3' UTRs; 8mer sites are usually the strongest, then 7mer-m8 and 7mer-A1

Predicted targets with a conserved site (176):
aat-1, aat-3, aco-2, adss-1, aha-1, aminotransferase, anmt-2, ark-1, attf-4, B0001.4, best-15, C01C10.2, C07C7.1, C11E4.6, C14H10.3, C18E9.7, C23F12.4, C23H3.9, C33A12.3, C46C2.2, C48D5.3, C53C11.5, calu-1, cam-1, cdh-4,
ceh-2, cgef-1, cgt-2, chitinase, cky-1, col-168, coq-5, csr-1, ctbp-1, cya-1, cyn-3, cyy-1, D1054.9, D2005.6, DH11.5, dmsr-1, dnj-13, dnj-24, eat-20, egl-46, eif-1, eif-2alpha, ensa-1, ent-2, ets-4,
exc-7, F07C6.4, F13E6.1, F31D4.2, F38H4.3, F40E10.5, F53F4.16, F54E4.3, F56A8.3, F57A8.1, F59D12.2, fkh-9, fld-1, fozi-1, gcn-2, gei-3, gly-5, gos-28, hpo-18, idpc-1, ima-3, immt-1, ipgm-1, ipla-1, irx-1,
K07H8.2, K10C3.4, kbrl-1, kin-20, kin-29, lact-7, lag-1, larp-5, lec-3, let-607, lin-14, lrpc-1, lsy-22, ltd-1, magi-1, mam-1, mca-3, mig-39, mthf-1, mxt-1, N-methyltransferase, ncs-3, ndk-1, nhl-1, nhr-130,
nhr-34, nhr-41, nhr-71, npp-5, nspe-5, odd-2, pak-2, paqr-1, pars-1, pat-9, pcca-1, pccb-1, pde-1, pho-7, pqn-26, prdx-2, ptc-1, R148.5, rab-30, rap-1, rhgf-2, ric-4, sax-7, scpl-1, sdha-1,
sel-10, sem-2, sem-5, shw-3, slc-17.2, slc-25A18.1, slc-36.4, sma-1, snb-1, snf-6, spig-13, sto-4, sym-2, T04C9.1, T08D2.6, T21B10.3, T25B9.9, T25E4.1, T25F10.3, T28B11.1, T28D6.4, tcer-1, tcl-2, tomm-40, tps-1,
tra-3, trx-4, twk-14, unc-132, unc-18, unc-23, unc-33, unc-44, unc-83, vab-3, vab-8, vang-1, W09D10.5, wrm-1, Y17G9B.8, Y24F12A.1, Y37D8A.4, Y43F8B.1, Y71F9AL.9, ZC116.1, ZC190.4, ZC443.3, ZC84.1, ZK1127.6, ZK470.6,
ZK816.1

microRNA family (representative): cel-miR-236
